Organism: Homo sapiens
Source: Enrichr library Rare Diseases AutoRIF Gene Lists
Set type: genes associated with a disease
Resource: https://amp.pharm.mssm.edu/geneshot/

Genes (201):
PTER, BRCA2, CER1, CRKL, PDLIM3, CASP3, TERT, MCC, SEMA3F, MSH2, PRKN, SNRPN, ECT2, ARHGEF1, LPL, DAAM1, IL2RB, BIRC3, NEFH, VHL, TP63, PIK3C2G, COMT, MYC, IL13,
CRYBA4, MAPK8IP2, ZNF71, PPM1A, GDNF, KRAS, SMAD4, PDGFA, ANK2, RALGDS, STS, CD44, DGCR6, ETS1, PML, CDKN2C, AIFM3, TP53, PTS, CSMD1, UBE2C, GRM7, ERBB2, MEF2C, CA12,
CHEK2, TIMP3, MOS, NF2, RET, RTN1, SRC, CASR, G6PD, MEN1, FAS, DHFR, BIK, MED1, LIF, GSTP1, NF1, CD33, SRY, TEAD1, CDK4, PER3, VEGFA, RABL2B, FGFR2,
SDHB, SHH, RAB36, PCNA, MSH3, CDKN2A, MMP9, PDGFRB, PTEN, CCDC68, CIC, ACR, SMARCB1, PANX2, ATM, SRI, RAD51, SHANK3, CHD7, GSTT1, INS, MAK, HDAC1, PMEPA1, MGMT,
TBX1, DACT1, EP300, SOX9, TOB2, LDHC, MYBL2, SNAP29, UFD1, GABBR2, MRTFA, IRF4, EZH2, PAPSS2, POLR1D, CSE1L, TCL1A, CDKN2B, PPARG, BCL11A, RASSF2, CD34, REL, MIB1, PDE9A,
CRYBB2, PTPRD, MOK, MIF, AURKA, FGF23, MDM2, DCC, PRODH, CYLD, DAG1, GNAZ, DOCK1, EGFR, RP1, KIF1B, CCND1, ALG12, HTRA1, ZFY, SORBS2, CD69, STARD13, ADAM9, SEZ6L,
APC, BCR, PDGFB, MAL, PIK3CA, WT1, CHD1L, CD99, RB1, MYCN, SBF1, HIRA, KIT, PTCH1, MYOD1, PDGFRA, CD63, MYO18B, SEMA3A, DOCK8, NAGA, HRAS, MLC1, PLXNB2, TSC2,
PDZRN4, DHRS3, GABRB3, ARSA, ST13, EWSR1, YY1AP1, KDR, IGF1R, SEMA3B, MKI67, FGF6, LYN, ZNF444, TTPA, ACACA, TESC, POR, SEMA3G, CDKN1B, CAMK2N1, PAH, PHF12, PAK1, GAN,
AK1

Set: Chromosome 22q deletion
